Organism: Homo sapiens
Source: Orphanet rare diseases and associated genes

Associated genes (1):
- ALPK1 (alpha kinase 1): disease-causing germline mutation(s) (loss of function), PMID:30967659

Disease: ROSAH syndrome
A rare presumably genetic disorder characterized by idiopathic massive splenomegaly with pancytopenia and childhood-onset chronic optic nerve edema with slowly progressive vision loss. Additional reported features include anhidrosis, urticaria and headaches.
Identifier: ORPHA:313800
Parent terms: is a Pseudopapilledema; is a Rare disorder with progressive generalized retinal disorder as a major feature; is a Rare abdominal surgical disease
